Organism: Mus musculus (genes given as human orthologs)
Source: Harmonizome dataset MPO Gene-Phenotype Associations
Set type: phenotype
Association: gene-phenotype associations from phenotyping studies of knockout mice
Measurement: association by various assays depending on phenotype

Genes (63):
CTNNB1 CNBP ZIC5 TCOF1 RELA AP3B1 SLX4 RAB23 PDPK1 FREM1 TFAP2A LHX2 EHD1 GLI3 JMJD6 FAT1 SMARCA4 CHD2 ADAM17 IFT140 CPAP PCSK6 SOX2 ASXL1 OTX2
GRIP1 NPM1 WDPCP MITF RAX KIF7 FUZ ALKBH1 LRP2 SP1 BMP4 SIX3 TBC1D32 BMP7 HESX1 FKBP8 APLN LRP6 HHEX RPGRIP1L CC2D2A TWSG1 CTNNBIP1 DKK1 INPP5E
PGAP1 SLC39A4 SNX17 PAX6 NDST1 IFT172 NAT1 DNAH11 SHH WDR19 FREM2 MKS1 FRS2

Set: anophthalmia
Absence of the globe or eyeball. (Human Phenotype Ontology, HP_0000528)
Link: http://www.informatics.jax.org/searches/Phat.cgi?id=MP:0001293
